Organism: Saccharomyces cerevisiae S288C
Source: Gene Ontology annotations
Aspect: biological process
Evidence codes: IBA biological aspect of ancestor; IGI genetic interaction

Genes annotated directly (4):
- MSN4 (stress-responsive transcriptional activator MSN4): involved in, IGI with MSN2 PMID:16710843
- YNL234W (uncharacterized protein): involved in, IBA
- YHB1 (flavohemoglobin): involved in, IBA
- MSN2 (stress-responsive transcriptional activator MSN2): involved in, IGI with MSN4 PMID:16710843

GO term: cellular response to nitrosative stress
Any process that results in a change in state or activity of a cell (in terms of movement, secretion, enzyme production, gene expression, etc.) as a result of a nitrosative stress stimulus. Nitrosative stress is a state often resulting from exposure to high levels of nitric oxide (NO) or the highly reactive oxidant peroxynitrite, which is produced following interaction of NO with superoxide anions.
Identifier: GO:0071500
Parent terms: is a response to nitrosative stress; is a cellular response to chemical stress
